# Abnormal basophil morphology

Organism: Homo sapiens
Source: Human Phenotype Ontology gene annotations

Any structural abnormality or abnormal count of basophils.

Genes with this phenotype in their diseases (3):
- ABL1 (ABL proto-oncogene 1, non-receptor tyrosine kinase): Chronic myeloid leukemia (ORPHA:521, frequent)
- BCR (BCR activator of RhoGEF and GTPase): Chronic myeloid leukemia (ORPHA:521, frequent)
- RUNX1 (RUNX family transcription factor 1): Chronic myeloid leukemia (ORPHA:521, frequent)

Further genes annotated to more specific terms (5):
BACH2, SRSF2, KIT, TET2, ASXL1

Identifier: HP:0001912
Synonyms: Abnormality of basophils
Parent terms: is a Abnormal granulocyte morphology
Child terms with annotated genes: Abnormal total basophil count (5)
